Organism: Homo sapiens
Source: Enrichr library BioPlex 2017
Set type: proteins that physically interact with the named protein or belong to its complex
Resource: http://bioplex.hms.harvard.edu/

Genes (35):
- MAPK15 (mitogen-activated protein kinase 15)
- CDKN3 (cyclin dependent kinase inhibitor 3)
- GLB1 (galactosidase beta 1)
- CDK5R1 (cyclin dependent kinase 5 regulatory subunit 1)
- CDK1 (cyclin dependent kinase 1)
- CCNB2 (cyclin B2)
- CCNH (cyclin H)
- CCNE2 (cyclin E2)
- CKS2 (CDC28 protein kinase regulatory subunit 2)
- CDK3 (cyclin dependent kinase 3)
- CREBBP (CREB binding lysine acetyltransferase)
- CCND2 (cyclin D2)
- CDKN1B (cyclin dependent kinase inhibitor 1B)
- CDKN1A (cyclin dependent kinase inhibitor 1A)
- CDC20 (cell division cycle 20)
- GORASP1 (golgi reassembly stacking protein 1)
- RBL1 (RB transcriptional corepressor like 1)
- CCND1 (cyclin D1)
- FZR1 (fizzy and cell division cycle 20 related 1)
- SKP2 (S-phase kinase associated protein 2)
- GMNN (geminin DNA replication inhibitor)
- CCNB1 (cyclin B1)
- CCNE1 (cyclin E1)
- CUL1 (cullin 1)
- CCND3 (cyclin D3)
- CKS1B (CDC28 protein kinase regulatory subunit 1B)
- POLR3H (RNA polymerase III subunit H)
- C2CD5 (C2 calcium dependent domain containing 5)
- EP300 (EP300 lysine acetyltransferase)
- RBL2 (RB transcriptional corepressor like 2)
- SMTNL2 (smoothelin like 2)
- CDKN1C (cyclin dependent kinase inhibitor 1C)
- SAMHD1 (SAM and HD domain containing deoxynucleoside triphosphate triphosphohydrolase 1)
- CCNA2 (cyclin A2)
- PCNA (proliferating cell nuclear antigen)

Set: CDK2
